# PD 158780

Organism: Homo sapiens
Source: DSigDB
Evidence: kinase inhibitor profiling, RBC panel

Targets (1):
- EGFR (epidermal growth factor receptor): 1.99% of control activity at 0.5uM
